Organism: Rattus norvegicus
Source: Alliance of Genome Resources disease annotations
Evidence codes: IEA electronic annotation

Associated genes (2):
- Gp1ba (glycoprotein Ib platelet subunit alpha): marker via orthology, IEA based on GP1BA (Hsa)
- Prg2 (proteoglycan 2, pro eosinophil major basic protein): marker via orthology, IEA based on PRG2 (Hsa)

Further genes annotated to more specific terms (1):
Traf7

Disease: peritoneum cancer
An organ system cancer that is located in the peritoneum.
Identifier: DOID:1725
Synonyms: cancer of peritoneum
Parent terms: is a organ system cancer; is a Peritoneal Neoplasms
Child terms with annotated genes: peritoneal mesothelioma (1)
